Disease: rolandic epilepsy-speech dyspraxia syndrome
Species: Homo sapiens
Database: GenCC gene-disease validity submissions
Identifier: MONDO:0015587

Genes (2):
- GRIN2A (glutamate ionotropic receptor NMDA type subunit 2A): supportive (autosomal dominant, Orphanet) PMID:23933818
- SRPX2 (sushi repeat containing protein X-linked 2): supportive (autosomal dominant, Orphanet) PMID:16497722
